male terminalia
Drosophila melanogaster, FlyBase phenotype annotations (phenotypic class, or the anatomical structure affected)

The entire set of external structures in the distal half of the male abdomen, i.e. abdominal segments 8-10, that makes up the male genitalia and male analia (Rice et al., 2019). It develops from the male genital disc (Rice et al., 2019).

Identifier: FBbt:00004835
Parent terms: is a terminalia; is a male-specific anatomical entity
Child terms with annotated genes: male terminalia sensillum (6); male analia (19); male genitalia (55); periphallic sclerite (24)

Genes whose perturbation gives this phenotype (9):
- dpp (decapentaplegic): dpp<hr27> PMID:6804094; dpp<hr4> PMID:6804094; dpp<d28> PMID:6804094
- Ras85D (Ras oncogene at 85D): Ras85D<05703> PMID:8978043; Ras85D<e2F> PMID:8978043; Ras85D<V12.UAS> PMID:15602694
- Taf1 (TBP-associated factor 1): Taf1<XS-2232> PMID:10655500; Taf1<EP421> PMID:10655500
- her (hermaphrodite): her<2> (maternal effect) PMID:8138157; her<mat-1> (maternal effect) PMID:8138157; her<3> (maternal effect) PMID:8138157; 2 more
- hid (head involution defective): hid<H89> PMID:1752422; hid<H109> PMID:1752422; hid<A329> PMID:1752422; 2 more
- slpr (slipper): slpr<BS06> PMID:16888342
- Abd-B (Abdominal B): Abd-B<iab9-tuh-3> PMID:8095914; Abd-B<iab9-65> PMID:8095914; Abd-B<Uab-1> PMID:8095914; 1 more
- Pvf1 (PDGF- and VEGF-related factor 1): Pvf1<EP1624> PMID:15602694; Pvf1<LP23semil1> PMID:15602694
- ix (intersex): ix<2> (ectopic) PMID:12448853; ix<5> (ectopic) PMID:12448853; ix<1> (ectopic) PMID:12448853

Further genes annotated to more specific terms (60):
ab, ano, bi, br, Btk, ca, cad, chico, cic, cos, CTCF, ctt, dac, dally, Debcl, Dll, Drice, dsx, E(z), en, exd, Fas2, fkh, ge, hh,
hth, ken, l(3)84Db, l(4)102CDj, lin, M(3)80, Met, Moe, Myo31DF, mys, PDZ-GEF, Pka-C1, Poxn, rn, rp, RpL15, RpS3, rub, Sam-S, sdk, sge, sim, smo, sx, Sxl,
thvd, tkd, tra, tra2, trx, tw, Uvrag, vir, wg, wtw
